Short-lived effector cell (SLEC), Undefined
Homo sapiens, CellMarker 2.0

Papers: Memory T-Cell Heterogeneity and Terminology. Cold Spring Harbor perspectives in biology 2021 (PMID 33782027)
Tissue: Undefined
Condition: normal

Marker genes (2):
- CX3CR1 (C-X3-C motif chemokine receptor 1): review (PMID 33782027)
- KLRG1 (killer cell lectin like receptor G1): review (PMID 33782027)
